Set: FELBAMATE
Species: Homo sapiens
Database: Harmonizome dataset DGIdb Drug Targets 2026
Link: https://dgidb.org/results?searchType=drug&searchTerms=FELBAMATE
Set type: drug
Association: protein-drug associations by data aggregation and curation
Measurement: association by data aggregation

Genes (12):
GRIN3A GRIN2A GRIN3B GRIN2B GRIN1 GRIN2D GRIN2C CYP2C9 CYP2C19 CYP1A2 CYP2D6 CYP3A4
